Relations of Homo sapiens FABP5 in curated interaction databases, through Pathway Commons

FABP5 interacts with ACE2 (BioGRID) [PMID 36057605]; AKR1B1 (BioGRID) [PMID 26344197]; ALDOA (BioGRID) [PMID 26344197]; ALDOC (BioGRID) [PMID 26344197]; ANXA2 (BioGRID) [PMID 24981860]; ARG1 (BioGRID) [PMID 24981860]; ARMC12 (BioGRID) [PMID 30026490]; ASF1A (IntAct/BioGRID) [PMID 24981860]; ASF1B (IntAct/BioGRID) [PMID 24981860]; ATG5 (IntAct) [PMID 17353931]; ATP5PF (BioGRID) [PMID 26344197]; AURKA (IntAct) [PMID 17353931]; BAP1 (BioGRID) [PMID 35446349]; BAZ2A (IntAct/BioGRID) [PMID 24981860]; BCL2L1 (BioGRID) [PMID 27684187]; BRD4 (BioGRID) [PMID 32416067]; BTRC (BioGRID) [PMID 37689310]; CABIN1 (BioGRID) [PMID 24981860]; CALML5 (BioGRID) [PMID 24981860]; CCAT1 (BioGRID) [PMID 34431227]; CCDC51 (BioGRID) [PMID 26186194]; CCNF (BioGRID) [PMID 33729478]; CCR1 (BioGRID) [PMID 33961781]; CD274 (BioGRID) [PMID 32941674]; CDAN1 (BioGRID) [PMID 24981860].
FABP5 interacts with CDIN1 (BioGRID) [PMID 24981860]; CDK2 (IntAct) [PMID 17353931]; CEP57 (BioGRID) [PMID 23443559]; CFTR (IntAct/BioGRID) [PMID 26618866, 36012204]; CHD3 (BioGRID) [PMID 28977666]; CHD4 (BioGRID) [PMID 28977666]; CMBL (BioGRID) [PMID 35831314]; CSNK1A1 (BioGRID) [PMID 27684187]; CSTA (BioGRID) [PMID 24981860]; CUL4A (BioGRID) [PMID 32235678]; CYLD (BioGRID) [PMID 27591049]; DCAF10 (BioGRID) [PMID 37689310]; DCD (BioGRID) [PMID 24981860]; DDX24 (BioGRID) [PMID 35864588]; DDX39B (BioGRID) [PMID 32989256]; DDX3X (BioGRID) [PMID 34445801]; DSC1 (BioGRID) [PMID 24981860]; DSG1 (BioGRID) [PMID 24981860]; DSP (BioGRID) [PMID 24981860]; ECI1 (BioGRID) [PMID 26344197]; EGFR (IntAct) [PMID 24189400]; EIF1B (IntAct) [PMID 17353931]; ENO1 (BioGRID) [PMID 26344197]; ENO2 (BioGRID) [PMID 26344197]; ENO3 (BioGRID) [PMID 26344197].
FABP5 interacts with EPB41 (IntAct) [PMID 17353931]; ERCC8 (BioGRID) [PMID 37689310]; EZH2 (BioGRID) [PMID 24457600]; EZR (BioGRID) [PMID 26344197]; FANCD2 (BioGRID) [PMID 31180492]; FHIP2A (IntAct) [PMID 34882091]; FHIP2B (IntAct) [PMID 34882091]; FKBP1A (BioGRID) [PMID 26344197]; FKBP1B (BioGRID) [PMID 26344197]; FNDC3A (BioGRID) [PMID 32963011]; FOXO1 (BioGRID) [PMID 36964488]; GALM (BioGRID) [PMID 35831314]; GH1 (IntAct) [PMID 17353931]; GLO1 (BioGRID) [PMID 26344197]; GRB2 (BioGRID) [PMID 26344197]; HINT1 (BioGRID) [PMID 26344197]; HIRA (BioGRID) [PMID 24981860]; HNF1A (IntAct) [PMID 17353931]; HRNR (BioGRID) [PMID 24981860]; HSD17B10 (BioGRID) [PMID 26344197]; HSPA1A (BioGRID) [PMID 32687490]; HSPA1B (BioGRID) [PMID 32687490]; HSPA7 (BioGRID) [PMID 32687490]; HSPE1 (BioGRID) [PMID 26344197]; IKBKE (IntAct) [PMID 17353931].
FABP5 interacts with JUP (BioGRID) [PMID 24981860]; KDM3B (IntAct/BioGRID) [PMID 24981860]; KPRP (BioGRID) [PMID 24981860]; KRR1 (IntAct/BioGRID) [PMID 24981860]; LACC1 (IntAct) [PMID 27478939]; LACTB2 (BioGRID) [PMID 35831314]; LGALS7 (BioGRID) [PMID 24981860]; LGALS7B (BioGRID) [PMID 24981860]; LOXL2 (BioGRID) [PMID 31409639]; LRRK2 (IntAct) [PMID 31046837]; MAPT (IntAct) [PMID 35063084]; MAU2 (BioGRID) [PMID 31010829]; MCC (IntAct) [PMID 17353931]; MCM2 (BioGRID) [PMID 25963833]; MDH1 (BioGRID) [PMID 35831314]; MSH2 (IntAct/BioGRID) [PMID 34591612]; MSN (BioGRID) [PMID 26344197]; MYC (BioGRID) [PMID 29467282]; MYDGF (BioGRID) [PMID 35831314]; NAA40 (BioGRID) [PMID 33916271]; NASP (IntAct/BioGRID) [PMID 24981860]; NEDD4 (IntAct/BioGRID) [PMID 24981860]; NELFB (IntAct/BioGRID) [PMID 24981860]; NELFCD (IntAct/BioGRID) [PMID 24981860]; NELFE (IntAct/BioGRID) [PMID 24981860].
FABP5 interacts with NPM1 (BioGRID) [PMID 30532072]; NUDT19 (BioGRID) [PMID 35831314]; ONECUT1 (BIND) [PMID 14988562]; PCGF1 (BioGRID) [PMID 26687479]; PFN1 (BioGRID) [PMID 24981860]; PGAM1 (BioGRID) [PMID 26344197]; PGD (BioGRID) [PMID 26344197]; PIN1 (BioGRID) [PMID 26344197]; PINK1 (BioGRID) [PMID 31300519]; PIWIL4 (IntAct/BioGRID) [PMID 24981860]; PML (BioGRID) [PMID 30532072]; PMM2 (BioGRID) [PMID 35831314]; POU5F1 (BioGRID) [PMID 26687479]; PPARG (BioGRID) [PMID 35436029]; PPP2R2A (BioGRID) [PMID 19156129]; PRKAB1 (IntAct) [PMID 17353931]; PRMT1 (BioGRID) [PMID 34728620]; PRNP (BioGRID) [PMID 36543142]; RAD51 (IntAct/BioGRID) [PMID 24981860]; RANBP9 (BioGRID) [PMID 34383978]; RARA (BioGRID) [PMID 30532072]; RBM3 (BioGRID) [PMID 26472337]; RDX (BioGRID) [PMID 26344197]; RFK (BioGRID) [PMID 35831314]; RIPK2 (IntAct) [PMID 17353931].
FABP5 interacts with RND1 (BioGRID) [PMID 31871319]; RNF4 (BioGRID) [PMID 29180619]; RNF8 (BioGRID) [PMID 35831895]; S100A14 (BioGRID) [PMID 24981860]; S100A7 (BIND/BioGRID/HPRD) [PMID 10331666, 12839573]; S100A8 (BioGRID) [PMID 24981860]; SAR1B (BioGRID) [PMID 35271311]; SERPINB12 (BioGRID) [PMID 24981860]; SLX4 (IntAct) [PMID 19596235]; SOD1 (BioGRID) [PMID 26344197]; SOX2 (BioGRID) [PMID 34732716]; SPRR1B (BioGRID) [PMID 24981860]; SRSF1 (BioGRID) [PMID 24981860]; STIP1 (BioGRID) [PMID 26344197]; STK24 (BioGRID) [PMID 17353931]; SUMO2 (BioGRID) [PMID 24981860]; TAGLN (BioGRID) [PMID 26344197]; TAGLN2 (BioGRID) [PMID 26344197]; TAGLN3 (BioGRID) [PMID 26344197]; TDRD5 (IntAct/BioGRID) [PMID 24981860]; TIFAB (IntAct) [PMID 32101751]; TKT (BioGRID) [PMID 26344197]; TLK2 (BioGRID) [PMID 24981860]; TNIP1 (BioGRID) [PMID 36898370]; TRAF6 (IntAct) [PMID 17353931].
FABP5 interacts with TRIM24 (IntAct/BioGRID) [PMID 24981860]; TRIM67 (BioGRID) [PMID 36215168]; TRPC4AP (BioGRID) [PMID 37689310]; TUBGCP3 (BioGRID) [PMID 23443559]; U2AF2 (BioGRID) [PMID 26641092]; UBN1 (BioGRID) [PMID 24981860]; UBN2 (BioGRID) [PMID 24981860]; VHL (IntAct) [PMID 17353931]; WDR82 (BioGRID) [PMID 37689310]; ZC3H18 (BioGRID) [PMID 29298432]; ZNF598 (BioGRID) [PMID 28685749]; ZRANB1 (BioGRID) [PMID 35944360].